Set: atrioventricular septal defect
Species: Mus musculus (genes given as human orthologs)
Database: Harmonizome dataset MPO Gene-Phenotype Associations
Description: A congenital heart septal defect characterized by an abnormal or inadequate fusion of the superior and inferior endocardial cushions with the mid portion of the atrial septum and the muscular portion of the ventricular septum, thus allowing extra blood to circulate the lungs. (Human Disease Ontology, DOID_0050651)
Link: http://www.informatics.jax.org/searches/Phat.cgi?id=MP:0010412
Set type: phenotype
Association: gene-phenotype associations from phenotyping studies of knockout mice
Measurement: association by various assays depending on phenotype

Genes (57):
- DNAH11 (dynein axonemal heavy chain 11)
- CCN1 (cellular communication network factor 1)
- CFC1 (cryptic, EGF-CFC family member 1)
- IFT140 (intraflagellar transport 140)
- IFT172 (intraflagellar transport 172)
- AP2B1 (adaptor related protein complex 2 subunit beta 1)
- MEGF8 (multiple EGF like domains 8)
- CEP290 (centrosomal protein 290)
- PTPN11 (protein tyrosine phosphatase non-receptor type 11)
- CC2D2A (coiled-coil and C2 domain containing 2A)
- KIF7 (kinesin family member 7)
- TBC1D32 (TBC1 domain family member 32)
- DNAAF4 (dynein axonemal assembly factor 4)
- PITX2 (paired like homeodomain 2)
- RXRA (retinoid X receptor alpha)
- FUZ (fuzzy planar cell polarity protein)
- PDS5A (PDS5 cohesin associated factor A)
- PDS5B (PDS5 cohesin associated factor B)
- IFT25 (intraflagellar transport 25)
- WDPCP (WD repeat containing planar cell polarity effector)
- NDST1 (N-deacetylase and N-sulfotransferase 1)
- SNX17 (sorting nexin 17)
- MYH10 (myosin heavy chain 10)
- SMARCA4 (SWI/SNF related BAF chromatin remodeling complex subunit ATPase 4)
- BMPR2 (bone morphogenetic protein receptor type 2)
- ADAMTS6 (ADAM metallopeptidase with thrombospondin type 1 motif 6)
- IFT74 (intraflagellar transport 74)
- SRSF10 (serine and arginine rich splicing factor 10)
- CIROZ (ciliated left-right organizer protein containing ZP-N domains)
- LEFTY1 (left-right determination factor 1)
- FGF19 (fibroblast growth factor 19)
- KAT6A (lysine acetyltransferase 6A)
- NEK8 (NIMA related kinase 8)
- ZBTB14 (zinc finger and BTB domain containing 14)
- PCSK5 (proprotein convertase subtilisin/kexin type 5)
- TMEM67 (transmembrane protein 67)
- PKD2 (polycystin 2, transient receptor potential cation channel)
- GDF1 (growth differentiation factor 1)
- ZFPM2 (zinc finger protein, FOG family member 2)
- PEPD (peptidase D)
- BMP4 (bone morphogenetic protein 4)
- ANKS6 (ankyrin repeat and sterile alpha motif domain containing 6)
- TGFB2 (transforming growth factor beta 2)
- TLL1 (tolloid like 1)
- GPC3 (glypican 3)
- CPLANE1 (ciliogenesis and planar polarity effector complex subunit 1)
- DNAI1 (dynein axonemal intermediate chain 1)
- CCDC39 (coiled-coil domain 39 molecular ruler complex subunit)
- NXN (nucleoredoxin)
- LRP1 (LDL receptor related protein 1)
- LEFTY2 (left-right determination factor 2)
- PLXND1 (plexin D1)
- DYNC2H1 (dynein cytoplasmic 2 heavy chain 1)
- PRDM1 (PR/SET domain 1)
- GATA4 (GATA binding protein 4)
- DNAH5 (dynein axonemal heavy chain 5)
- BICC1 (BicC family RNA binding protein 1)
